Gene set: GOBP_ECTODERMAL_PLACODE_FORMATION
Species: Homo sapiens
Database: MSigDB 2026.2.Hs, GO biological process
Description: ectodermal placode formation
Exact source: GO:0060788

Members (6):
GNAS, HDAC1, HDAC2, PROX1, SIX1, SIX4
